Organism: Homo sapiens
Source: Harmonizome dataset GeneRIF Biological Term Annotations
Set type: biological term
Association: gene-biological term associations from literature-supported statements describing functions of genes
Measurement: association by literature curation

Genes (56):
ITGB1, TRPV1, TGFB1, BCL2L11, ITGB1BP1, NPPA, OPTN, BRCA1, TAGLN, PML, CDKN1A, MIF, TNF, CDKN2A, MTOR, MAPKAPK2, KRIT1, IRF5, NFKB1, CHUK, FKBP8, HNRNPA1, PTGER3, PEX5L, RBBP8,
KRAS, BMP7, BRF1, RUNX1, IL1B, MDM2, CRH, SMN2, GPR132, PTAFR, MYC, HIF1A, GCG, FOXO3, MCL1, TNFSF10, IKBKG, INS, HCN1, PAIP2, CCP110, BCL2, FGF2, BCL2L1, TP53,
IFI6, CCN2, SIRT6, CEP290, RHEB, IL1RN

Set: antagonized
